perlapine
Homo sapiens, DrugCentral

Targets (6):
- DRD2 (dopamine receptor D2): pKi 7.222; gpcr
- DRD3 (dopamine receptor D3): pKi 7; gpcr
- DRD4 (dopamine receptor D4): pKi 7.523; gpcr
- HRH4 (histamine receptor H4): pKi 5.32; gpcr
- HTR2A (5-hydroxytryptamine receptor 2A): pKi 7.704; gpcr
- HTR6 (5-hydroxytryptamine receptor 6): pKi 6.824; gpcr
